microRNA family: miR-183-5p
Species: Mus musculus
Database: TargetScan Mouse
Method: predicted from conserved seed matches in 3' UTRs; 8mer sites are usually the strongest, then 7mer-m8 and 7mer-A1

Predicted targets whose best site is 7mer-1a (98):
- Rab21 (RAB21, member RAS oncogene family)
- Slc8a2 (solute carrier family 8 (sodium/calcium exchanger), member 2)
- Kpna4 (karyopherin subunit alpha 4)
- Flrt3 (fibronectin leucine rich transmembrane protein 3)
- Ccdc14 (coiled-coil domain containing 14)
- Fem1c (fem 1 homolog c)
- Fign (fidgetin)
- 9330151L19Rik (RIKEN cDNA 9330151L19 gene)
- Hsph1 (heat shock 105kDa/110kDa protein 1)
- Ankfn1 (ankyrin-repeat and fibronectin type III domain containing 1)
- Ccnd2 (cyclin D2)
- Bmi1 (Bmi1 proto-oncogene, polycomb ring finger)
- Uchl4 (ubiquitin carboxyl-terminal esterase L4)
- Fgf9 (fibroblast growth factor 9)
- Myt1l (myelin transcription factor 1-like)
- Nckap1 (NCK-associated protein 1)
- Kctd15 (potassium channel tetramerisation domain containing 15)
- Alyref (Aly/REF export factor)
- Bbof1 (basal body orientation factor 1)
- Bcl6 (B cell leukemia/lymphoma 6)
- Dock4 (dedicator of cytokinesis 4)
- Zfp207 (zinc finger protein 207)
- Bcl11b (B cell leukemia/lymphoma 11B)
- Socs6 (suppressor of cytokine signaling 6)
- Strbp (spermatid perinuclear RNA binding protein)
- Fndc3b (fibronectin type III domain containing 3B)
- Tox4 (TOX high mobility group box family member 4)
- Aff4 (AF4/FMR2 family, member 4)
- Grin2a (glutamate receptor, ionotropic, NMDA2A (epsilon 1))
- Ctsb (cathepsin B)
- Zic3 (zinc finger protein of the cerebellum 3)
- Bnc2 (basonuclin zinc finger protein 2)
- Eny2 (ENY2 transcription and export complex 2 subunit)
- Ntng1 (netrin G1)
- B3gnt2 (UDP-GlcNAc:betaGal beta-1,3-N-acetylglucosaminyltransferase 2)
- Pknox2 (Pbx/knotted 1 homeobox 2)
- Mdm4 (MDM4 regulator of p53)
- Nr4a3 (nuclear receptor subfamily 4, group A, member 3)
- Thsd7a (thrombospondin, type I, domain containing 7A)
- Rock1 (Rho-associated coiled-coil containing protein kinase 1)
- Zbtb34 (zinc finger and BTB domain containing 34)
- Umad1 (UMAP1-MVP12 associated (UMA) domain containing 1)
- Ythdf3 (YTH N6-methyladenosine RNA binding protein 3)
- Rhob (ras homolog family member B)
- Lrrc4c (leucine rich repeat containing 4C)
- Paip2 (polyadenylate-binding protein-interacting protein 2)
- Nectin3 (nectin cell adhesion molecule 3)
- Sgms1 (sphingomyelin synthase 1)
- Tsc1 (TSC complex subunit 1)
- Apoo (apolipoprotein O)
- Zfp292 (zinc finger protein 292)
- Scn2a (sodium channel, voltage-gated, type II, alpha)
- Plcxd3 (phosphatidylinositol-specific phospholipase C, X domain containing 3)
- Cpeb1 (cytoplasmic polyadenylation element binding protein 1)
- Naa30 (N(alpha)-acetyltransferase 30, NatC catalytic subunit)
- Ltn1 (listerin E3 ubiquitin protein ligase 1)
- Nrbf2 (nuclear receptor binding factor 2)
- Rbmx (RNA binding motif protein, X chromosome)
- Scn3a (sodium channel, voltage-gated, type III, alpha)
- Prdm5 (PR domain containing 5)
- Gnb1 (guanine nucleotide binding protein (G protein), beta 1)
- Fam81a (family with sequence similarity 81, member A)
- Arid4b (AT-rich interaction domain 4B)
- Nrp2 (neuropilin 2)
- Kank1 (KN motif and ankyrin repeat domains 1)
- Tnrc6b (trinucleotide repeat containing 6b)
- Commd1b
- Ptch1 (patched 1)
- Cux1 (cut-like homeobox 1)
- Rufy2 (RUN and FYVE domain-containing 2)
- Pja2 (praja ring finger ubiquitin ligase 2)
- Nr4a2 (nuclear receptor subfamily 4, group A, member 2)
- Lnpep (leucyl/cystinyl aminopeptidase)
- Pgm3 (phosphoglucomutase 3)
- Pgrmc2 (progesterone receptor membrane component 2)
- Septin7 (septin 7)
- Khdrbs2 (KH domain containing, RNA binding, signal transduction associated 2)
- Eif4a2 (eukaryotic translation initiation factor 4A2)
- Sobp (sine oculis binding protein)
- Muc15 (mucin 15)
- Mrtfb (myocardin related transcription factor B)
- Gm10295 (predicted gene 10295)
- Leap2 (liver-expressed antimicrobial peptide 2)
- Med13 (mediator complex subunit 13)
- Lrp1b (low density lipoprotein-related protein 1B)
- Med12l (mediator complex subunit 12-like)
- Safb (scaffold attachment factor B)
- Syt1 (synaptotagmin I)
- Cpeb2 (cytoplasmic polyadenylation element binding protein 2)
- Scyl2 (SCY1-like 2 (S. cerevisiae))
- Runx1t1 (RUNX1 translocation partner 1)
- Abhd13 (abhydrolase domain containing 13)
- Pnoc (prepronociceptin)
- Caln1 (calneuron 1)
- Rap2c (RAP2C, member of RAS oncogene family)
- Hs3st1 (heparan sulfate (glucosamine) 3-O-sulfotransferase 1)
- Uchl3 (ubiquitin carboxyl-terminal esterase L3 (ubiquitin thiolesterase))
- Hapstr1 (HUWE1 associated protein modifying stress responses)

Predicted targets whose best site is 7mer-m8 (213):
Tet1, Zdhhc6, Prr13, Sp2, Plcb4, Nck2, Rps6ka3, Pdcd4, Foxp1, Sin3a, Zeb2, Slc39a5, Adgrl1, Tcf4, Vmac, Bmp2k, Tlcd3a, Ncs1, Cand1, Ankrd28, Arfgap2, Sik3, Snx30, Pcif1, Faf2,
Pink1, Auts2, Bnip3l, Tle4, Ecpas, D630044L22Rik, Smco4, Jpt1, Ammecr1l, Slitrk3, Gria1, Prkca, Zfp142, Lsm11, Ppp2r2a, Tmem53, Arhgap18, Slc22a23, Ing3, Gatad2b, Picalm, Siral2, Adck1, Pcdhgc4, Sidt2,
Smim14, Plxna4, Zeb1, Erich5, Irag1, Tcf7l2, Ankrd13c, Egr1, Adcy6, Pakap, Ppp1r14b, Rimbp2, Sacs, Zfpm2, Tmsb4x, Sncb, Tmem170, Ppm1e, Mtmr6, Cenpm, Xpr1, Sar1a, Aktip, Ap3m1, Npas3,
Skil, Prune2, Gbp7, Pdgfd, Dap, Usp2, Zmym2, Foxo1, Plag1, Ptdss1, Dcx, Cilk1, Nufip2, Lmo3, Slc25a20, Snx1, Xkr7, Mecom, Fbxl2, Smpd3, Slc35a1, Nubp1, Abca1, Cetn2, Arhgap6,
Yod1, Mark2, Foxn2, Dagla, Arhgef37, Clcn3, Klhl3, Pkp4, Sox6, Spry2, Usp47, Cx3cl1, Daam1, Rab11fip4, Csnk1g1, Hectd2, Mapk4, Arpp19, Zfp609, Brms1l, Rfx3, Atf2, Garre1, Crk, Gse1,
Cdyl2, Bzw1, Map4k5, Tram1, Map3k4, Zfyve26, Caps2, Celsr3, Erp44, Mapkapk2, Phf3, Fam78b, Mxd4, Nudt4, Pctp, Vps37a, Samd4, Eea1, Itgb1, Jade2, Hlf, Podxl, Plekha5, Thsd7b, Col25a1,
Slitrk1, Dpp8, Mapk8ip1, Pde3a, Dgkh, Pde4d, Bach2, Myo1b, Ccdc50, Mef2a, Unc13b, Tcf12, Plagl2, Srsf2, Pdcd6, Tiam1, Rnf157, Kcnj14, Sppl2a, Hnrnpa1, Dip2a, Rpia, Cacna1e, Unc5c, Tceanc2,
Prkci, Taok1, Styx, Cnot6l, Hdhd2, Tmcc3, Qki, Ajap1, Rab9b, Tpm3-rs7, Snx13, Srsf11, Plekha3, Scyl3, Rnf138, Mtf1, Map3k13, Zfp592, Rsf1, Ern1, Eml4, Tub, Aak1, Acvr2a, Spcs2,
Cdk5r1, Med1, Pam, Mta1, Ccdc43, Atl2, Trim2, Gpr85, Heatr1, Marchf4, Agap3, Csnk2a1, Arhgef18

Predicted targets whose best site is 8mer (112):
Mbnl1, Msi2, Ezr, Fcho2, Ttc19, Ccl20, Rbms1, Hoxd3, Kif13a, Rora, Baz1b, Epha4, Map3k2, Frmd6, Insr, Ocln, Amd2, Rreb1, Csmd1, Tsen54, Npc2, Kif2a, Btg1, Irs1, Cep97,
Ppp2r5c, Nefl, Rab8b, Dmxl1, Ptpn4, Ctdspl, Ss18, Celf6, Atrn, Celf2, Faxc, Zfp451, Irx2, Idh2, Amd1, Htr2a, Lrp6, Lhfpl2, Dusp10, Pfn2, L3mbtl3, Mfap3, Sel1l, Epdr1, Rala,
Ttc7b, Nr3c1, Ppp2ca, Osbpl8, Slc44a1, Slc30a9, Gng5, Akap7, Pex19, Nrg1, Plpp5, Ttc14, Cep170b, Ctdsp1, Lck, Tmem150a, Tmpo, Rcn2, Arhgap12, Hoxd8, Serp1, L2hgdh, Ppp2cb, Eme2, Phf6,
Ago2, Slain1, Kcnk10, Mal2, Gjd2, Srek1ip1, Vangl1, Enah, Chd2, Mef2c, Dtna, Psen2, Spopl, Robo2, Dgcr2, Pigx, Kcnk2, Hoxb4, Ash2l, Lrrc58, Sema3e, Klhl28, Grem2, Gmfb, Tmed7,
Arhgap21, Cavin2, Celf1, Dync1i1, Gramd1b, Erbin, Morc3, Ypel5, Epb41l5, Msantd3, Mfsd6, Atp13a3
